Organism: Sus scrofa
Source: Gene Ontology annotations
Aspect: molecular function
Evidence codes: IBA biological aspect of ancestor

Genes annotated directly: enables, IBA (4):
CYP3A29, CYP3A22, A0A8W4FKI0, CYP3A227

GO term: testosterone 6-beta-hydroxylase activity
Catalysis of the reaction: O2 + reduced [NADPH--hemoprotein reductase] + testosterone = 6beta,17beta-dihydroxyandrost-4-en-3-one + H+ + H2O + oxidized [NADPH--hemoprotein reductase].
Identifier: GO:0050649
Synonyms: testosterone 6b-hydroxylase activity
Parent terms: is a steroid hydroxylase activity
